# mitochondrial ATP-gated potassium channel complex

Organism: Danio rerio
Source: Gene Ontology annotations
Aspect: cellular component
Evidence codes: ISS sequence or structural similarity

A protein-containing complex that is capable of the ATP-dependent diffusion of a potassium ion across the mitochondrial inner membrane.

Genes annotated directly (1):
- abcb8 (ATP binding cassette subfamily B member 8): part of, ISS

Identifier: GO:0062157
Parent terms: is a potassium channel complex
